Gene list: Human parechovirus 2C protein (gene: polyprotein)
Species: Homo sapiens
Database: Enrichr library Virus-Host PPI P-HIPSTer 2020
Set type: human proteins that interact, or are predicted to interact, with a virus or viral protein
Resource: http://phipster.org/

Genes (22):
- BRCA1 (BRCA1 DNA repair associated)
- YME1L1 (YME1 like 1 ATPase)
- YWHAE (tyrosine 3-monooxygenase/tryptophan 5-monooxygenase activation protein epsilon)
- STAT3 (signal transducer and activator of transcription 3)
- YWHAH (tyrosine 3-monooxygenase/tryptophan 5-monooxygenase activation protein eta)
- GRB2 (growth factor receptor bound protein 2)
- VCP (valosin containing protein)
- SIRT1 (sirtuin 1)
- TK1 (thymidine kinase 1)
- YWHAG (tyrosine 3-monooxygenase/tryptophan 5-monooxygenase activation protein gamma)
- FIGNL1 (fidgetin like 1)
- TAP2 (transporter 2, ATP binding cassette subfamily B member)
- ITGA4 (integrin subunit alpha 4)
- BCS1L (BCS1 ubiquinol-cytochrome c reductase complex chaperone)
- SFN (stratifin)
- YWHAB (tyrosine 3-monooxygenase/tryptophan 5-monooxygenase activation protein beta)
- SRC (SRC proto-oncogene, non-receptor tyrosine kinase)
- STAT1 (signal transducer and activator of transcription 1)
- ATM (ATM serine/threonine kinase)
- YWHAQ (tyrosine 3-monooxygenase/tryptophan 5-monooxygenase activation protein theta)
- AFG2B (AAA ATPase AFG2B)
- YWHAZ (tyrosine 3-monooxygenase/tryptophan 5-monooxygenase activation protein zeta)
